Organism: Arabidopsis thaliana
Source: Gene Ontology annotations
Aspect: biological process
Evidence codes: IMP mutant phenotype

Genes annotated directly (1):
- BI1 (BAX inhibitor 1): acts upstream of or within, IMP PMID:18039663

Further genes annotated to more specific terms (1):
IRE1-1

GO term: ER overload response
The series of molecular signals initiated by the accumulation of normal or misfolded proteins in the endoplasmic reticulum and leading to activation of transcription by NF-kappaB.
Identifier: GO:0006983
Synonyms: endoplasmic reticulum overload response; EOR; ER-overload response
Parent terms: is a ER-nucleus signaling pathway; is a response to endoplasmic reticulum stress; is a cellular response to biotic stimulus
Child terms with annotated genes: positive regulation of autophagy in response to ER overload (1)
